GO term: protein-folding chaperone binding
Species: Candidozyma auris
Database: Gene Ontology annotations
Description: Binding to a chaperone protein, a class of proteins that bind to nascent or unfolded polypeptides and ensure correct folding or transport.
Identifier: GO:0051087
Synonyms: chaperone protein binding
Parent terms: is a protein binding
Child terms with annotated genes: Hsp70 protein binding (5)
Aspect: molecular function
Evidence codes: IEA electronic annotation

Genes annotated directly: enables, IEA (7):
- B9J08_000757
- B9J08_003557
- CJI97_000758
- CJI97_001658
- CJI97_002823
- CJI97_003630
- CJI97_005454

Further genes annotated to more specific terms (5):
- B9J08_000122
- B9J08_001309
- B9J08_001385
- B9J08_002379
- B9J08_005368
